Organism: Drosophila melanogaster
Source: FlyBase phenotype annotations (phenotypic class, or the anatomical structure affected)

Genes whose perturbation gives this phenotype (1):
- E(z) (Enhancer of zeste): E(z)<32> (maternal effect, heat sensitive) PMID:2341036

Phenotype: larval abdominal segment 10
Any abdominal segment 10 of the larva.
Identifier: FBbt:00001757
Parent terms: is a abdominal segment 10; is a larval terminal segment; part of larval telson
